Organism: Homo sapiens
Source: Enrichr library Rummagene kinases
Set type: gene sets mined from supplementary tables of open-access papers
Resource: https://rummagene.com/

Genes (1470):
SERPINB1, RTP4, AIF1, MAD2L1BP, CTSD, APH1A, TESK2, NGFR, RGMA, PANK2, TRIP6, MCTP1, CLEC11A, EFNA4, QPCT, RUFY4, MPZ, TMEM11, PTPRN, FBXL19, IL1B, TIFA, TOR4A, IL10RB, FES,
ECI1, HSF4, TMEM80, GLTP, CD38, KLF4, TOR3A, SNRNP35, NAGPA, PGAM4, EIF4H, EPSTI1, CYB561, UBE2F, PTGES3, CRADD, TCN2, TXNL1, ATP1B3, SIGLEC16, PARP9, MAP2K2, PTGR1, ABLIM3, AGTRAP,
ADM, RTF2, RAB24, AP5B1, IL18R1, EIF1, AP2S1, TAF12, UBE2D1, MICU1, RAB5IF, MPIG6B, MPG, RAB20, STAB1, PSMB2, PARVG, OS9, NRGN, SLC35B1, SEPTIN4, MST1L, SNX1, LSM10, SLC49A3,
PSMB10, COX6A1, SP140L, SIAH2, LRRC59, SLC25A5, TFPI, NSL1, ARRB2, GALNS, GTF2B, TTC1, DDAH2, HCAR3, HES6, ATP5PB, HOOK2, LRG1, LILRA4, FCN1, SRSF9, YIF1B, ZBP1, DNAJC4, PARP3,
GPN3, GALM, UBE2L5, PPM1M, CD40, CAPG, FKBP1A, CGAS, C1QC, TBC1D8, WARS1, LYSMD2, TMEM208, CEP162, OLFM4, NOD2, GBA1, ACP2, GMPR2, SH3GLB1, HK3, RAPGEF3, RNF135, ADPRH, TPST2,
F13A1, KPTN, OAS1, ATP6V0E1, VTI1B, SLC37A1, DHRS13, SIGLEC11, NMI, SIGLEC15, PSG6, COX8A, APOL4, CCR1, ARL8B, FCGR1A, XK, MVP, FAM32A, HADHB, RPP25L, LY86, LOXL3, GBGT1, HLX,
DNAJC5, FLOT1, TNFRSF10C, SDHAF2, UBE2S, TMEM106A, PRMT5, AKR1A1, DNASE1L1, PTK2, LDAF1, PF4, SAMD9L, PIK3AP1, BEX3, HEBP1, ROPN1L, CREB3, GSR, AIM2, INPPL1, SRP54, PARK7, ACTR10, CINP,
HLA-DMA, LILRA2, DAD1, MICALL1, LRRFIP2, SMARCD3, TSPO, TMEM255B, CSTA, PSG4, TLDC2, PLPBP, TIMMDC1, S100A8, SLC71A2, SFT2D1, RELB, GBP1, ELOVL7, IFITM2, PSMG2, SGIP1, ZKSCAN7, TXNL4B, IRF2,
CCR2, NIPSNAP3B, MIIP, GM2A, H2AJ, ABCA7, FZD5, CEACAM1, DRC8, HPSE, MS4A4E, MYL12A, TMEM101, LACTB, HSD3B7, EPB41L3, ITGB5, MTHFD2, THOC5, PSMA4, COX5B, SLC40A1, SLC68A1, DNAJC7, FAS,
DDIAS, NIBAN2, H1-2, ATOX1, MUL1, LIPM, HFE, NDUFAF1, SLITRK4, CDKN2D, SAP18, CYREN, MT1X, TRIM7, CEACAM6, PRTN3, TMEM59, MYL12B, VAMP3, HBD, ACSL5, SLC2A6, TXN, ST14, CXCL6,
MPO, G0S2, UQCRFS1, NUDT16, TNFSF13, TMEM158, ASPRV1, STRAP, CD300E, MGAT4B, ALDH1A1, CIITA, ATP1B2, VIL1, SRD5A1, ZDHHC19, SERPING1, MRPL23, P2RY12, SLC26A6, ZNF787, FAM20A, ABCD1, ZNF784, MBD2,
GSTK1, GLIPR2, MLKL, NACA, CLEC1B, FBXW5, TRIM69, SMCO4, PSMC2, MED8, SAT2, ATP5PF, MTMR11, GRN, TYROBP, NMNAT1, PTPN1, RPS6KA4, DMAC2, NDUFAF3, LYPD5, SLC50A1, ANKRD9, ME2, SYF2,
ZNF672, SPINT2, STAC3, MOV10, SZRD1, UBE2L3, SAT1, POLR2J, CD53, CLIC4, IRAK2, TRIM56, MS4A6A, H2AC8, B3GALT4, NANS, OPRL1, RHAG, BATF2, SHTN1, GCH1, SPOCD1, MNDA, EXOC3L1, RNF208,
FUT7, CTTN, AANAT, SCO1, UQCRFS1P1, RFNG, JOSD2, CYTH4, GAS2L1, VSIG4, RGS19, CD99L2, SUCLG1, S1PR3, HNMT, SHROOM1, TFDP3, BMAL2, SMOX, CARD6, CLEC4D, ZNF852, IGBP1, CMBL, ARPC3,
CXCL5, JMJD6, MSRB2, PGK1, ATF3, PTDSS2, RBCK1, MARCHF3, TASL, ARPC5, TMEM150B, DDX49, GAS6, RETN, RNASEK, FFAR3, SYP, KCND1, GRB10, PNPLA6, CREG1, KIAA0930, PRDX1, FXYD6, RNF213,
KCNQ1, CTDNEP1, GTF2A2, PKM, PLEK, LHFPL2, TAP1, SLC2A5, ITGA2B, PEAR1, CAV2, WSB1, LYRM1, NDUFB6, IL15, ESD, EMC2, MALSU1, P2RX7, SESTD1, C2, VCAN, RAB43, DDX60, NDUFA8,
DTNBP1, GBP2, GNG5, ACRBP, ERP29, IGBP1C, OAT, CTSV, CNDP2, ZNF513, ISCA2, LRPAP1, MAPKAP1, ANXA5, RRAGA, NECAP2, LYPLA1, MUC1, MORF4L1, MRPL36, SEC61B, CDH23, PSMA7, MARCHF5, XPNPEP1,
BRI3, LRMDA, LTB4R, ATP6V1C1, GNA15, KCNE5, ACTA2, GPANK1, PPA1, POC1A, AGPAT3, TMEM219, TMEM229B, DUSP3, FBXO6, TJP2, CHCHD5, FOLR2, PRDX3, TMEM183A, TGFB1I1, TOR1A, YIPF1, SERTAD1, SLC66A2,
ZC3H3, CDK5, SORT1, VAPA, LIMK2, MAP2K6, PHF23, PF4V1, PGRMC1, HPR, ARF4, NEU1, TNFRSF10B, GNPAT, CD86, GPAA1, FIG4, METTL22, ACOT9, OLFML2B, SP140, SLC6A19, UBE2J2, DPH3, KCNMB1,
HTRA2, NBN, HOMER3, LY6E, CUEDC2, P4HA1, CMTR1, CLTA, MT2A, IFI44, DNASE2, RNF13, EIF4EBP1, CNIH1, PCSK6, EGFL7, SLC39A3, CC2D2A, CD300LF, TAPBP, TMED1, CNTLN, HEXD, CLU, PCBD1,
ZFTRAF1, SEZ6, STX18, H2BC13, GPR141, CLASRP, SLC35B3, PRDX4, SDHC, SERP1, TXNDC12, DECR1, C3AR1, MPDU1, HORMAD1, MAD2L2, GRIP1, ZBTB22, STK11, NCF1, SLC46A2, HMGB3, PCP2, FERMT3, FURIN,
AUP1, UBAC2, TFEC, PHYKPL, NASP, SECTM1, SNX12, FFAR2, DYNLL1, H2BC5, CORO1B, PDK3, VSIG10, POLE4, DCUN1D3, GNS, LYZ, C1QA, ARHGAP6, WDFY1, WASF1, SPATC1, PRKAR2B, VDAC3, COL17A1,
ALOX12, EMILIN2, TBC1D2, SCPEP1, RELT, SUMO2, NDUFS6, TSPAN17, ANXA3, SOCS3, LILRA5, GRAMD1B, PRRG4, CTSL, ATP5F1E, KLHDC8B, PLEKHM2, CDC26, ZNF524, IFNAR2, SNX20, NRN1, YPEL4, SHE, DSE,
CHMP2B, IFNGR2, CCDC17, MTARC1, FSTL3, ABHD8, BATF, FAM241A, NUBP1, BRK1, INSL3, HLA-DRB5, FBP1, HLA-DRA, SLC6A12, PTTG1IP, GRAMD1A, MRPL44, GP9, GHITM, KLHDC8A, SLC4A1AP, AMFR, LMAN2, CHMP5,
PLBD1, MTMR14, MSR1, SCN1B, TYMP, HLA-DRB4, CLEC6A, CTIF, DHRS9, PSMB8, ZGLP1, MST1, MGAT1, PHTF1, TMEM183BP, SCARF1, DAP, MAP3K11, MRPL28, TMEM268, BEND7, PTGS1, ITGB3, RFC2, NOL3,
NFKBIE, BTBD19, AP1S1, PYCR1, SELENOH, STN1, RPS9, CALHM6, RTN2, SMIM30, NFKB2, GALK1, ZNF394, ITIH1, PDCD6, NDUFB5, CD274, CKLF, NLRC4, UBXN11, ISG15, LAMC1, TIPE2, ARSA, PARP10,
SIL1, MCRIP2, ITFG1, CAMP, DRC4, MICA, DUSP23, SPTSSA, MPLKIP, ATP6V1H, GADD45B, BST1, LTF, SPATA2L, CDS2, HLA-DRB1, JAK2, FLT3, SMPDL3A, CD151, ZMAT5, CMAS, CARS2, DRAP1, UQCRC1,
SPCS1, TNNT3, RASSF4, GPER1, SLAMF8, CYBB, TMEM140, HTATIP2, SHROOM4, BST2, PGD, HGF, TBKBP1, ATF5, PSMB5, H2BC18, VPS9D1, TBC1D2B, VPS25, ZBTB7B, MAP3K20, MS4A4A, COQ5, PYCARD, GALNT2,
LEPROT, NT5M, SLC25A22, CNGB1, SYT15, MRPL14, GABARAP, TMUB2, TRAFD1, LMO2, SAP30, HHEX, STMP1, SYNGR2, IFI30, SCCPDH, SAMD4A, GNA11, CCDC71L, PML, SLC22A4, CXCL10, GMNN, IFITM3, TRPV4,
CD59, HGD, PLAC8, DEGS1, NIPSNAP3A, LGALS8, MSL3, SEC11A, UFD1, GRINA, NFE2L2, BLVRA, BCL2A1, APOL1, HPCAL1, FLVCR2, TDRP, GPR84, CACFD1, CMTM5, CTSS, EXOSC4, GLA, SLC39A1, CCRL2,
SMTNL1, SAMD14, FGL2, UBA7, RGS3, PLIN3, ABCC3, NAMPT, SDF2, IL12RB1, RUSC2, CREM, MYBPC3, NR1H3, ALDH2, S100A9, SRA1, TMLHE, CD36, SLC7A7, ST3GAL4, KIF1C, ASGR1, SIAE, NR1H2,
WSB2, MYOF, SCIMP, SF3B6, PGS1, SLC35F6, LTBR, ISOC2, NARF, TMEM144, TMEM44, ENSA, STEEP1, EFCAB12, EDEM2, ITPRIPL2, HCAR2, IL18, TMEM205, AK4, SH3BP2, RCN1, KCNMA1, GNG5B, CDCP1,
RAB39A, NOP10, MRPS5, CRYM, MCMBP, SLC25A28, NUDT22, BLOC1S1, AP3S1, NT5DC2, OGFR, PYHIN1, PARP14, ATG3, NDUFS4, RSPH9, ZDHHC3, FGF13, ISG20, PLXNB3, RFXANK, RIPK2, NUPR1, DRAM2, UNC5A,
IDH1, TMEM79, WDR13, IFITM1, NUCB1, SSU72, NKAP, CLCN7, TMEM60, TNIP2, TMSB4X, TNFAIP6, OAF, ACADVL, TCIRG1, CASP5, TNFAIP1, SLC25A20, HNRNPH2, SPARC, FEZ2, UBE2E1, ICAM1, CHMP6, CD1D,
BTN2A3P, LAIR1, CEL, SPG21, C1QB, TMEM40, EIF4EBP3, IGFLR1, SNRPB2, NPLOC4, TRIP4, SAMSN1, ANKRD22, MILR1, SPIDR, TNFRSF10D, KCNN3, SRGN, FXYD6P3, KREMEN1, SSB, SOWAHD, ERFE, DAPP1, SQOR,
SCAND1, SBNO2, PHF11, P2RX1, SNX6, STX4, KCMF1, GYG1, N4BP2L1, FCN2, MRPS18A, PLEKHO1, CNBP, PHETA2, PRELID1, TRIM38, CLIC1, DRAM1, LAT2, TINF2, CLDN7, TMEM38A, KCNJ15, TFPT, MYDGF,
DENND1A, E2F1, FGD2, PSMC1, NCF1B, GGH, IL1RN, LONRF3, GLRX, ITGAM, MAX, MAFG, XXYLT1, PFDN2, SNAPIN, TBXA2R, FOLR3, MVB12A, CALCOCO2, BCKDK, RHBDF2, RNF130, ACSS2, ITPKC, NDUFS2,
LPCAT3, LAIR2, EIF5A, UBE2D3, LARP1, PRKAB1, GADD45G, GNG11, UQCRC2, APBB3, IL31RA, NUB1, ETFA, KYNU, PSMB1, SPPL2A, ZDHHC12, PTPN2, GSTO1, MFSD1, YWHAE, ATP6V1F, RABAC1, SYT15B, IFI35,
CASP1, PCBP1, NETO2, GBP3, TLR7, NICN1, SDC3, TMED3, APOL3, HLA-DRB3, COX5A, ACADS, UBE2M, CD33, ATP6V1E1, MYLK, PDCD1LG2, STAT1, ERLIN1, SLC27A3, SERTAD3, FAM110B, SEPHS2, FUOM, SRP19,
MGST1, ACSL1, MCTS1, SWI5, NT5C3A, SAMHD1, TPMT, MYL9, SLC25A19, OSM, FUCA2, RHOT1, MARCHF1, TMED9, NIT1, TIMM10, CYRIB, PPCS, APOL2, BMX, IRAK1, SH3TC2, KIAA1958, FTH1, CYP27A1,
DPH3P1, PYM1, GRIPAP1, STARD3, EGF, C1GALT1C1, MDK, UPP1, SLC9A9, LRRC61, PSME2, TNS3, TK2, MMD, MYPOP, LMNB1, PSD, PBDC1, MPC2, ADGRE1, TBCA, TRIM21, STK3, HPD, MAPK14,
RAB8A, GPBAR1, TRIM25, STOM, PLSCR1, NAPA, NCF1C, SDC1, TSPAN9, ZNF385A, H3-3A, LGALS3, NAGK, CALD1, SMIM26, SETD7, AGPAT2, ASGR2, PROK2, POLR2J2, RAB13, S100A6, C5, MR1, CCDC69,
ATP6V1D, TNFSF10, DLG4, ASPHD2, TDRD9, HSBP1, ADCY3, IRF5, DNAJC1, FAM89A, ATP5F1A, PSG8, CTSH, EMC7, LIPA, ADAMTS2, PAIP2, RAB32, GPR42, TKT, RTRAF, LILRB5, TPI1, LCN2, IGHMBP2,
MMP8, AQP1, EIF3M, COMMD5, RAB1A, SIGLEC6, STX8, CSRNP1, OTULINL, SH3BGRL2, RFX5, FLOT2, ECHDC3, GPR137, JAM3, CLCN5, XRN1, MCEMP1, VRK2, TNNT1, DNAH17, ELMOD3, HSD17B11, ZNF622, CD14,
CUL1, TGM2, DOK1, CYBA, CEACAM5, RNF181, IGF2BP3, CBR1, TAP2, NKIRAS2, RNF7, IGFBP2, PLA2G4A, HBB, SRP14, MMRN1, JKAMP, MRPL33, PSG1, GDE1, OSTF1, HK1, MFF, GBP5, SOCS1,
SPHK1, CWC15, IFIT3, RHOBTB1, UBTD1, GSDMD, HMGCL, FCGR2A, UQCR10, BTN2A1, AK4P3, ATXN7L3, LAPTM4A, EPN1, CLEC5A, CHMP1A, ROMO1, CLEC12A, SRBD1, DTX3L, FANCA, EMC9, CARS1, GAPDH, LAMTOR2,
NOAZFP, SLC26A8, FZD2, DRD4, CASP4, DNAJA1, AURKAIP1, POLR2C, PUDP, ABHD16B, CD300A, OSCAR, CNIH4, PPARG, DCAF11, ATG7, TOMM40L, COMMD9, PDE6D, GADD45A, MCUB, BTN2A2, TREML1, NEXN, APOL6,
TXNDC5, PCMT1, PSMA5, IGSF6, CES2, PSG9, RNF149, IL17RC, COX17, CLEC1A, SNX3, POLB, PTCRA, TFDP1, DCTN2, HSF1, ST3GAL2, AIG1, NLRC5, PSMD6, SELL, COASY, PTPA, MOB1A, RAB6B,
CTNNAL1, PGAM1, COA3, MARCHF2, TPM1, CD44, XAF1, CHST8, TBL2, HAUS4, DHRS7B, LTBP1, HM13, USF1, SDHB, MLX, UGP2, ADAP2, PLGRKT, GP6, METTL9, DISC1, RGS16, TLR5, COA6,
KCNK13, LILRA3, ARPC1A, STAT5A, LAMTOR5, MTX1, DYNLT1, HP, ATP5MGL, PLOD2, CCDC28A, LPCAT2, RNF114, ADPRS, NDUFA1, PSG3, SF3B5, H3-5, PIM3, BAK1, JUNB, SLC22A16, FCER1G, ARPC1B, GASK1B,
ZMYND15, EIF4E3, RMI2, IL10, NDUFS5, ETV6, ATP5F1EP2, RNF185, ACOT8, TMSB10, GABARAPL2, LDHA, IL15RA, STOML1, TCTA, BCL2L2, CMTM3, LILRB2, RRAS, OXTR, HDAC4, MAOB, PNP, TAPBPL, STX12,
AGFG1, VAMP5, ODAD3, SNX2, SHKBP1, MARCO, MZB1, PSG7, CACNA1E, SCYL3, PEF1, H2AC4, GRIN3A, TRAPPC3, CD63, GALNT14, SIGLEC10, PROS1, TXNDC17, TNFSF13B, UBE2A, PUS3, ARMH1, TRAF7, RALB,
IRF1, EIF5AL1, AKIRIN2, TNIP1, HLA-DMB, HCCS, MS4A6E, CPVL, EHD3, SUMO1, FDPS, TMED2, PIM2, STX11, JTB, SIRT7, PLCD3, SMIM5, CCDC149, ATP5MG, CTDSPL, MRPL52, TMEM179B, GTF2E2, LIMK1,
CD300C, ADAM9, APBA3, POMP, MMADHC, GMFG, STAT2, P2RY14, WASHC3, LEMD2, CYBC1, UBE2L6, CTSZ, ERP44, LAP3, MFSD11, CHPT1, UGCG, PRCP, ESAM, TNFRSF10A, UROD, BCL3, MANBAL, FCGR1BP,
NPC2, SPATS2L, SUMF1, SELP, SHISA5, CORIN, PPBP, SLC1A3, ORMDL2, IFIH1, DNAJC15, BECN1, PRPS2, EFEMP2, ZNF438, MTG2, NAGA, IL27, FRMD3, PFKFB3, KDELR1, FBXL5, PRKAG1, TNFRSF14, MXD3,
B2M, ENTPD6, EIF1B, KARS1, COPB2, PSMB6, ERI1, H2BC11, SLC43A3, PSMB4, DNPEP, CASP7, IFNAR1, NDUFS7, IRF7, MICB, OPLAH, RER1, MAFB, LAMTOR1, EIF2S2, HEXB, LILRA1, ATP5F1B, CTSA,
JAK3, CDKN1A, MED18, KLHDC7B, ETFDH, AIFM3, NKIRAS1, GPR27, PPA2, NDUFB3, XTBD1, FKBP1C, NBEAL2, AHCY, RAB34, GDI2, MITD1, DNASE1L2, PRADC1, PSMB9, CDKN2C, LTA4H, LILRA6, CDK5RAP2, CDHR5,
TMEM70, PFDN6, PSTPIP2, TMC4, PPT1, TOM1, SDF2L1, GAS7, GIMAP4, SNF8, SUPT4H1, LILRB1, SELENOF, CIRSR, SLC16A3, MED11, ZC3H12A, LGALS3BP, LOXL1, DERA, CEACAM7, RIGI, CYB5R1, SCARB2, NTNG2,
PSME1, ZNHIT1, ACVRL1, UBE2E2, FAM20C, CD48, PCK2, PRKAR1B, PCYT1B, DERL3, CTSB, ITGA7, SLC4A2, KCNE1, NDUFB9, LRP1, THOC7, MSRB1, POLR2J3, DESI1

Gene list: PMC7823074-ciaa751 Suppl Supplementary Table 3.xlsx-Up-reg In DM-TB-Ensembl ID DMPK
Study: PMC7823074
